METHYPRYLON
Homo sapiens, Harmonizome dataset DGIdb Drug Targets 2026

Link: https://dgidb.org/results?searchType=drug&searchTerms=METHYPRYLON
Set type: drug
Association: protein-drug associations by data aggregation and curation
Measurement: association by data aggregation

Genes (16):
- GABRA1 (gamma-aminobutyric acid type A receptor subunit alpha1)
- GABRQ (gamma-aminobutyric acid type A receptor subunit theta)
- GABRG1 (gamma-aminobutyric acid type A receptor subunit gamma1)
- GABRE (gamma-aminobutyric acid type A receptor subunit epsilon)
- GABRD (gamma-aminobutyric acid type A receptor subunit delta)
- GABRB3 (gamma-aminobutyric acid type A receptor subunit beta3)
- GABRB1 (gamma-aminobutyric acid type A receptor subunit beta1)
- GABRG2 (gamma-aminobutyric acid type A receptor subunit gamma2)
- GABRP (gamma-aminobutyric acid type A receptor subunit pi)
- GABRB2 (gamma-aminobutyric acid type A receptor subunit beta2)
- GABRG3 (gamma-aminobutyric acid type A receptor subunit gamma3)
- GABRA4 (gamma-aminobutyric acid type A receptor subunit alpha4)
- GABRA6 (gamma-aminobutyric acid type A receptor subunit alpha6)
- GABRA3 (gamma-aminobutyric acid type A receptor subunit alpha3)
- GABRA5 (gamma-aminobutyric acid type A receptor subunit alpha5)
- GABRA2 (gamma-aminobutyric acid type A receptor subunit alpha2)
